Organism: Macaca mulatta
Source: Gene Ontology annotations
Aspect: biological process
Evidence codes: IBA biological aspect of ancestor; IEA electronic annotation

Genes annotated directly (1):
- MMRN2 (multimerin 2): involved in, IEA; IBA

Genes annotated directly: involved in, IEA (4):
DLL4, NGFR, PDCD10, THBS1

GO term: negative regulation of blood vessel endothelial cell proliferation involved in sprouting angiogenesis
Any process that stops, prevents or reduces the frequency, rate or extent of blood vessel endothelial cell proliferation involved in sprouting angiogenesis.
Identifier: GO:1903588
Synonyms: down regulation of blood vessel endothelial cell proliferation involved in sprouting angiogenesis; down-regulation of blood vessel endothelial cell proliferation involved in sprouting angiogenesis; downregulation of blood vessel endothelial cell proliferation involved in sprouting angiogenesis
Parent terms: is a negative regulation of endothelial cell proliferation; is a regulation of blood vessel endothelial cell proliferation involved in sprouting angiogenesis
Regulates: negatively regulates blood vessel endothelial cell proliferation involved in sprouting angiogenesis
